FOXD1 (forkhead box D1)
Homo sapiens, ChEA3 tissue library, fibroblast

Content: genes co-expressed with the factor in samples of this tissue

Co-expressed genes (300):
SMTN ITGB5 GDNF EN1 SH3BP5L HOXD4 TGFB1 PPP1R14B TENM2 MXRA7 HOXC8 GNA11 MICALL1 MAP7D1 GNAI2 TLN1 GNB1 METRNL NRN1 HOXC6 RAB35 GAS2L1 FGFRL1 WNT5B FN1
ERF FAM180A KRTAP2-3 DRAP1 PPP1R18 RASA3 LRRC15 ATAD3A MPRIP ADAMTSL1 TAFA5 RAB11FIP5 ZNF777 SERTAD2 DVL1 ATP10A VIM ACTN4 AK5 ADCY7 ARHGDIA HOXD8 LRFN4 PRPS1 MYO9B
MAP3K3 KRTAP4-9 MTPN LTBP2 PAFAH1B1 ABHD17A MARCHF4 KLF16 DAPK3 LRRC59 SEMA7A UBE3C PICALM FZR1 LMF2 MMP14 NELFB GIPC1 FLNC IRAK1 RPS6KA4 IRX1 YKT6 SGCD MBD2
HOXC5 PIEZO1 WIZ SART1 TCF19 SLC7A1 ISLR PPP6R1 AKT1 NIBAN2 MSN MAPKAP1 RCN3 PINK1 PLEKHO1 SYDE1 CTSZ HTRA1 GALNT10 RIC8A TMEM250 UBL3 KIF7 HNRNPUL1 CEP170B
SCAF1 DDX54 PAQR4 TENM3 ITGA5 MAPKAPK2 REXO1 LRP10 TBC1D10B PTPN11 SLC4A2 RIPOR1 FXR2 CERK UBTF TRAM2 MGAT4B HNRNPUL2 CYB5R3 MAP4K4 CNTROB BICD2 PEA15 EMP1 HOXC4
MYH9 SEC61A1 GPAT4 DLGAP4 SETD7 TOLLIP UBE2Z ITGA11 EPN1 ZNF598 RRBP1 CDC42BPB FURIN DOK1 PXN SLC27A4 TLN2 PACS1 GNB2 PARVB PRKACA HOXD3 KMT5A CENPB BTBD6
LOX AP3D1 BCAR3 PHRF1 NFIX USF2 BCAR1 GREM2 HSPB7 SERPINE1 SZRD1 CSPG4 HOMER3 SLC1A4 CGB7 ARHGAP35 EIF4G1 LOXL1 FZD8 NDST1 SIRPA IRX2 RASA1 HS3ST3A1 BACE1
APCDD1L KHSRP COL6A2 GDI1 EHBP1L1 KCNQ5 SACK1G SORCS2 YAP1 PGAP6 NTF4 GNA12 GREM1 DSP KLHL21 LAMP1 SKI PTMS IRX5 FSCN1 ZNF653 PFKP SURF4 NCOR2 CTDNEP1
RRAGC PACSIN2 CCDC92 SPHK1 OPCML SH3KBP1 CDK16 SLC66A2 RALY HGS TXNDC5 NCS1 P4HB AC009336.19 RHOBTB2 INF2 FBRS CLSTN1 EPHB1 CHPF2 ANXA6 NKX2-6 HMOX1 MYBL1 ATOSB
MBD3 PLEC CDK2AP1 MICAL2 SCYL1 C8orf82 ANKRD52 PRRX2 HDLBP JCAD FAM110A SENP3 TAOK2 MTDH RXRA AP1B1 ACTR2 POFUT1 C11orf87 CYTH3 MAN2B2 AP2A2 TLX2 ZHX3 ERGIC1
SAMD1 WIPI2 CERCAM TMEM158 H2AX CAPN2 DEXI KIAA1549L ATG9A RIN3 CCNY ZDHHC18 SCARF2 URI1 PIP5K1C GTPBP6 MET ZMIZ1 CDK11B RABL6 SLC16A3 MACO1 MAP4 AP1S1 CAVIN1
SLC38A10 LRP3 GNAS TPM1 MYO1C GALNT2 TGFBI UBXN6 HAS2 RBM42 U2AF2 ATOH8 DNM2 FOXP4 KCTD17 SLC2A4RG DIRAS1 CIZ1 ARFGAP1 KRTAP1-1 STUB1 LEMD2 UBN1 CHPF ST3GAL4
